# WAY-381959

Organism: Homo sapiens
Source: Probes & Drugs

Targets (6):
- ALDH1A1 (aldehyde dehydrogenase 1 family member A1): biochemical pActivity 4.55
- FFP: biochemical pActivity 4.5
- KMT2A (lysine methyltransferase 2A): biochemical pActivity 4.68
- MAPT (microtubule associated protein tau): biochemical pActivity 4.65
- MEN1 (menin 1): biochemical pActivity 4.68
- RORC (RAR related orphan receptor C): biochemical pActivity 5.8
